Organism: Mus musculus
Source: Mouse Genome Informatics, Mammalian Phenotype annotations of single-gene genotypes

Genes whose perturbation gives this phenotype (7):
- Erbb4 (erb-b2 receptor tyrosine kinase 4): Erbb4<tm1Grl>/Erbb4<tm1Grl> PMID:7477376
- Eya1 (EYA transcriptional coactivator and phosphatase 1): Eya1<tm1Rilm>/Eya1<+> PMID:10471511
- Meis2 (Meis homeobox 2): Meis2<tm1.2Zkoz>/Meis2<tm1.2Zkoz> PMID:26545946
- Nrp1 (neuropilin 1): Nrp1<tm1Ddg>/Nrp1<tm1Ddg> PMID:12852851
- Ntrk2 (neurotrophic tyrosine kinase, receptor, type 2): Ntrk2<tm1Kln>/Ntrk2<tm1Kln> PMID:11877382
- Otulin (OTU deubiquitinase with linear linkage specificity): Otulin<m3Sapc>/Otulin<m3Sapc> PMID:16354937
- Tbx1 (T-box 1): Tbx1<tm1Pa>/Tbx1<tm1Pa> PMID:15652707

Further genes annotated to more specific terms (17):
- Adgrg6 (adhesion G protein-coupled receptor G6)
- Atp2b2 (ATPase, Ca++ transporting, plasma membrane 2)
- Cacna1d (calcium channel, voltage-dependent, L type, alpha 1D subunit)
- Chd7 (chromodomain helicase DNA binding protein 7)
- Clrn1 (clarin 1)
- Gabrb3 (GABRB3, gamma-aminobutyric acid type A receptor subunit beta 3)
- Gy (gyro deletion region)
- Hoxa1 (homeobox A1)
- Igf1 (insulin-like growth factor 1)
- Kcnj10 (potassium inwardly-rectifying channel, subfamily J, member 10)
- Lama2 (laminin, alpha 2)
- Ntrk3 (neurotrophic tyrosine kinase, receptor, type 3)
- Otof (otoferlin)
- Pax2 (paired box 2)
- Sod1 (superoxide dismutase 1, soluble)
- Sptbn5 (spectrin beta, non-erythrocytic 5)
- Tbx10 (T-box 10)

Phenotype: abnormal vestibulocochlear nerve morphology
any structural anomaly in the composite sensory nerve innervating the receptor cells of the membranous labyrinth; it consists of two major, anatomically and functionally distinct components, each of which have different central connections: the vestibular nerve and the cochlear nerve
Identifier: MP:0001072
Synonyms: abnormal CN-VIII morphology; abnormal eighth cranial nerve [CN VIII] morphology; abnormal eighth nerve morphology; abnormal nervus acusticus [CN VIII] morphology; abnormal nervus octavus [CN VIII] morphology; abnormal nervus statoacusticus [CN VIII] morphology
Parent terms: is a abnormal cranial nerve morphology
Child terms with annotated genes: absent vestibulocochlear nerve (1); abnormal cochlear nerve morphology (15); abnormal vestibular nerve morphology (4)
